# positive regulation of synapse pruning

Organism: Mus musculus
Source: Gene Ontology annotations
Aspect: biological process
Evidence codes: IEA electronic annotation; ISO sequence orthology; ISS sequence or structural similarity

Any process that activates or increases the frequency, rate or extent of synapse pruning.

Genes annotated directly (1):
- Trem2 (triggering receptor expressed on myeloid cells 2): involved in, ISS; IEA; ISO

Identifier: GO:1905808
Synonyms: up regulation of synapse disassembly; up-regulation of synapse disassembly; upregulation of synapse disassembly
Parent terms: is a positive regulation of cellular component organization; is a regulation of synapse pruning
Regulates: positively regulates synapse pruning
